PC(18:2(9Z,12Z)/24:1(15Z))
Homo sapiens, Harmonizome dataset HMDB Metabolites of Enzymes

Link: http://www.hmdb.ca/metabolites/HMDB08158
Set type: metabolite
Association: protein-metabolite associations by manual literature curation
Measurement: association by literature curation

Genes (77):
- PLA2G3 (phospholipase A2 group III)
- PLA2G12A (phospholipase A2 group XIIA)
- ARFGAP1 (ARF GTPase activating protein 1)
- PITPNM2 (phosphatidylinositol transfer protein membrane associated 2)
- PLA2G15 (phospholipase A2 group XV)
- ATP8B3 (ATPase phospholipid transporting 8B3)
- LPCAT1 (lysophosphatidylcholine acyltransferase 1)
- PNPLA6 (patatin like domain 6, lysophospholipase)
- PLSCR4 (phospholipid scramblase 4)
- PLA2G4E (phospholipase A2 group IVE)
- CHPT1 (choline phosphotransferase 1)
- PLA2G2E (phospholipase A2 group IIE)
- CEPT1 (choline/ethanolamine phosphotransferase 1)
- ATP8A2 (ATPase phospholipid transporting 8A2)
- PLA2G4B (phospholipase A2 group IVB)
- PLA2G1B (phospholipase A2 group IB)
- PLD2 (phospholipase D2)
- PEMT (phosphatidylethanolamine N-methyltransferase)
- PLA2G4F (phospholipase A2 group IVF)
- PLA2G6 (phospholipase A2 group VI)
- PCTP (phosphatidylcholine transfer protein)
- PEBP1 (phosphatidylethanolamine binding protein 1)
- PCYT1A (phosphate cytidylyltransferase 1A, choline)
- ABCB4 (ATP binding cassette subfamily B member 4)
- ATP9A (ATPase phospholipid transporting 9A)
- PLA2G5 (phospholipase A2 group V)
- MOGAT2 (monoacylglycerol O-acyltransferase 2)
- PITPNB (phosphatidylinositol transfer protein beta)
- PLSCR2 (phospholipid scramblase 2)
- PLD4 (phospholipase D family member 4)
- APOA5 (apolipoprotein A5)
- LYPLA1 (lysophospholipase 1)
- LCAT (lecithin-cholesterol acyltransferase)
- ATP10A (ATPase phospholipid transporting 10A (putative))
- PLA2G2A (phospholipase A2 group IIA)
- ATP8A1 (ATPase phospholipid transporting 8A1)
- PLA2G2D (phospholipase A2 group IID)
- PLCD3 (phospholipase C delta 3)
- PLSCR1 (phospholipid scramblase 1)
- LRAT (lecithin retinol acyltransferase)
- ATP10D (ATPase phospholipid transporting 10D (putative))
- PLA2G4D (phospholipase A2 group IVD)
- PLA2G4A (phospholipase A2 group IVA)
- PITPNM3 (PITPNM family member 3)
- PLA2G2C (phospholipase A2 group IIC)
- PCYT1B (phosphate cytidylyltransferase 1B, choline)
- ATP11C (ATPase phospholipid transporting 11C (ATP11C blood group))
- PLA2G12B (phospholipase A2 group XIIB)
- ATP11A (ATPase phospholipid transporting 11A)
- LPCAT3 (lysophosphatidylcholine acyltransferase 3)
- PEBP4 (phosphatidylethanolamine binding protein 4)
- ATP8B4 (ATPase phospholipid transporting 8B4 (putative))
- ATP11B (ATPase phospholipid transporting 11B (putative))
- PLD1 (phospholipase D1)
- ATP10B (ATPase phospholipid transporting 10B (putative))
- PLSCR5 (phospholipid scramblase family member 5)
- PLA2G2F (phospholipase A2 group IIF)
- ATP8B1 (ATPase phospholipid transporting 8B1)
- PLB1 (phospholipase B1)
- PITPNA (phosphatidylinositol transfer protein alpha)
- CLC (Charcot-Leyden crystal galectin)
- PLSCR3 (phospholipid scramblase 3)
- CHKA (choline kinase alpha)
- PLA2G10 (phospholipase A2 group X)
- PLD6 (phospholipase D family member 6)
- PLTP (phospholipid transfer protein)
- PLD3 (phospholipase D family member 3)
- SCGB1A1 (secretoglobin family 1A member 1)
- LYPLA2 (lysophospholipase 2)
- SGMS2 (sphingomyelin synthase 2)
- PTDSS1 (phosphatidylserine synthase 1)
- LPCAT2 (lysophosphatidylcholine acyltransferase 2)
- BDH1 (3-hydroxybutyrate dehydrogenase 1)
- PLA2G4C (phospholipase A2 group IVC)
- SGMS1 (sphingomyelin synthase 1)
- PITPNM1 (phosphatidylinositol transfer protein membrane associated 1)
- ATP8B2 (ATPase phospholipid transporting 8B2)
